Organism: Homo sapiens
Source: GenCC gene-disease validity submissions

Genes (1):
- TRIP13 (thyroid hormone receptor interactor 13): limited (autosomal recessive, Ambry Genetics); strong (autosomal recessive, Labcorp Genetics (formerly Invitae)) PMID:28553959; strong (autosomal recessive, G2P) PMID:28553959; moderate (autosomal recessive, PanelApp Australia) PMID:28553959

Disease: mosaic variegated aneuploidy syndrome 3
Identifier: MONDO:0054736
